Myeloid cells, Testicle
Homo sapiens, singleCellBase

Papers: The Dynamic Transcriptional Cell Atlas of Testis Development during Human Puberty
Tissue: Testicle

Markers, PMID 31928944 (2):
IGF1, ACTA2
